Paragonimiasis
Homo sapiens, Enrichr library Rare Diseases AutoRIF ARCHS4 Predictions

Set type: genes associated with a disease
Resource: https://amp.pharm.mssm.edu/geneshot/

Genes (200):
APBB1IP, ARG1, FGB, ACAA1, ALB, ABCC6, C4A, HAAO, LSP1, UGT2B10, GBP7, FETUB, GYS2, MAT1A, PCSK6, C3P1, RP5-966M1.6, CSF1R, G6PC1, SLC22A7, ABCG8, AKR1C4, SAA4, C5, ITGAM,
AMBP, HGFAC, GLYCTK, APOC3, PSTPIP2, F7, PROC, SERPINC1, APOC4, SHMT1, C8A, ADH6, HAO2, SLCO2B1, ACOT12, C6, F11, UGT2B7, ABCB11, APOC1, CPB2, APOC4-APOC2, SLCO1B1, ACSM5, C4B,
AMDHD1, CYP2B6, UROC1, SLC25A47, RDH16, C4BPA, PLGLB2, TMPRSS6, SERPINA5, CIDEB, RP4-608O15.3, LPA, KNG1, MASP2, OTC, HGD, CFHR4, APOF, MST1, CYP4A11, TF, CYP4F3, HPN, A1BG, HPX,
CPN1, ADH4, APOH, C9, ADH1A, TAT, ITIH1, BAAT, AGXT2, AADAC, AGT, ITIH4, CYP8B1, SDS, SLC27A5, ADH1C, SERPINF2, HPR, ORM1, SARDH, PON1, AGXT, EHHADH, SERPINA4, RHOG,
DPYS, ACSM2B, FMO5, UGT2B4, AC236040.1, F12, ARHGDIB, RGN, HCLS1, AFM, GCKR, PIPOX, APOC2, CFI, IL10RA, NINJ1, CYP2A6, HRG, ASGR1, ASL, SLC38A3, F13B, C8B, HAO1, CFHR5,
SPN, SLC2A2, CYP4A22, FMO3, GLYATL1, SLC10A1, SLC22A1, ASGR2, PAH, ALDH4A1, GNMT, CFHR1, TFR2, FTCD, ABCB4, PRODH2, VTN, BHMT2, CFHR2, UGT1A1, PGLYRP2, IGFALS, GSTK1, ITIH2, DMGDH,
NCKAP1L, CYP2C9, ABCG5, F9, ORM2, HSD17B13, CPN2, BHMT, SEC16B, UGT1A4, C1RL, LRG1, UPB1, SERPINA11, CYP2D6, CFHR3, ITIH3, HPD, CYP2E1, ACSM2A, FGL1, TDO2, NR1I2, F5, CFB,
MTND4P20, PIK3R5, SERPIND1, SLC22A10, FCN2, APCS, PLG, SERPINA10, MBL2, GJB1, SULT2A1, C2, GLYAT, INHBC, APOA5, HAL, ANGPTL3, FGA, CYP2C8, SERPINA1, ACOX2, HSD17B6, ARPC1B, FGG, ALDH8A1
